Gene list: MP_ABSENT_FLOOR_PLATE
Species: Mus musculus
Database: MSigDB 2026.2.Mm, Mammalian Phenotype Ontology
Description: absence of the specialized glial structure (non-neuronal cells) situated at the ventral midline of the embryonic neural tube; this structure spans the anteroposterior axis from the midbrain to the tail regions, separating the left and right basal plates of the developing neural tube, and serves as an organizer to ventralize tissues in the embryo as well as to guide neuronal positioning and differentiation along the dorsoventral axis of the neural tube
Exact source: MP:0000926

Members (20):
Arl13b Cdk20 Disp1 Foxa2 Gli2 Hhat Ift57 Ift88 Intu Itgb8 Nodal Ppp1r35 Rbl2 Rpgrip1l Shh Stil Tctn1 Tctn2 Tctn3 Tmem107
